Organism: Schizosaccharomyces pombe
Source: PomBase single-locus phenotype annotations

Genes whose perturbation gives this phenotype (1):
- tea3 (cell end marker Tea3): tea3delta (deletion, microscopy) PMID:14663827

Phenotype: normal growth site selection after cell division
A phenotype in which the selection of the new growth site is at the old cell end .
Identifier: FYPO:0008131
Parent terms: is a normal cellular process
